Organism: Mus musculus
Source: Rat Genome Database disease ontology annotations
Evidence codes: IAGP association of genotype and phenotype; ISO sequence orthology

Genes annotated directly (2):
- Dock6 (dedicator of cytokinesis 6): ISO from ClinVar PMID:11727201
- Pla2g6 (phospholipase A2, group VI): IAGP from MouseDO; ISO from OMIM; ISO from ClinVar PMID:16199547; 1 more

Disease: neurodegeneration with brain iron accumulation 2A
A neurodegeneration with brain iron accumulation that has material basis in autosomal recessive inheritance of mutation in the PLA2G6 gene on chromosome 22q13.1 and is characterized by onset in the first 2 years of life.
Identifier: DOID:0110735
Synonyms: INAD; INAD1; infantile neuroaxonal dystrophy; Infantile neuroaxonal dystrophy 1; NBIA2A; neurodegeneration, PLA2G6-associated
Parent terms: is a autosomal recessive disease; is a neurodegeneration with brain iron accumulation
